Organism: Homo sapiens
Source: Probes & Drugs

Targets (4):
- BTK (Bruton tyrosine kinase): inhibitor; biochemical pActivity 6.78
- BMX (BMX non-receptor tyrosine kinase): inhibitor; biochemical pActivity 6.76
- BLK (BLK proto-oncogene, Src family tyrosine kinase): inhibitor; biochemical pActivity 5.5
- TEC (tec protein tyrosine kinase): inhibitor; biochemical pActivity 6.52

Compound: JNJ-64264681
